Gene list: macrophage bone marrow 6hr LPS
Species: Mus musculus
Database: Enrichr library Mouse Gene Atlas
Set type: genes expressed above or below average in a tissue or tissue sample
Resource: http://biogps.org/downloads/

Genes (730):
1700003D09Rik 1700017H01Rik 1700018P08Rik 1700020L24Rik 1700027J07Rik 1700080N15Rik 1700085C21Rik 1700094J05Rik 1700123O20Rik 2210416O15Rik 2300010F08Rik 2310045N14Rik 2410017I17Rik 2410049M19Rik 2510022D24Rik 2610012C04Rik 2610201A13Rik 2810047F03Rik 2810047J09Rik 2810421E14RIK 2900046F13Rik 2900069G24Rik 2900097C17RIK 4833446E11Rik 4921504P20Rik
4921509A06Rik 4921519G19Rik 4930403O18Rik 4930423O20Rik 4930428O21Rik 4930429D17Rik 4930432N10Rik 4930439G18Rik 4930448E22Rik 4930448F12Rik 4930448K20Rik 4930451E06Rik 4930456A14Rik 4930456G14Rik 4930486A15Rik 4930522N08Rik 4930539J05Rik 4930548F15Rik 4930552P12Rik 4930553P13Rik 4930554C24Rik 4930556A12Rik 4930564D02Rik 4930566N20Rik 4930579K19Rik
4930588G17Rik 4930590A17Rik 4930594C11Rik 4931407J08Rik 4931428A05Rik 4932432N04Rik 4932441J04Rik 4933403L11Rik 4933404M09Rik 4933406J09Rik 4933416A02Rik 4933416E14Rik 4933424G05Rik 4933425M03Rik 4933428C20Rik 4933430H06Rik 4933431M02Rik 4933432I03Rik 4933436I20Rik 5033425B01Rik 5330439B14Rik 5730596P11Rik 5830431M20Rik 5830433D23Rik 5830474E16Rik
6030400A10Rik 6330403N20Rik 6330526H18Rik 6330576A10Rik 6430709C05Rik 6720475M21Rik 8030497O21Rik 9030407C09Rik 9130001E16Rik 9130015A21Rik 9230116N13Rik 9330198N18Rik 9430013L17Rik 9430024C03Rik 9430052A13Rik 9430063H18Rik 9530001P21Rik 9530086P17Rik A430028G04Rik A630035D09Rik AA517841 AA517858 AA960436 AA986860 Abhd15
Abi1 Abracl Acod1 Acot12 Acp1 Acvr1b Adam15 Adam17 Adgre1 Adora2b Aff1 Afp Aftph Agfg1 Ago3 Aida Ajap1 Alg11 Alx4 Amelx Ankrd10 Ankrd33b Anks1b Aoah Ap1g1
Ap1s2 Apbb1ip Appbp2 Appl1 Arap1 Arhgap26 Arhgap27 Arhgap30 Arhgap31 Armc1 Asb6 Atg4a Atp9b AU015619 AU020177 AU022054 AU022084 AU022680 AU045094 AU046084 AY512915 Azi2 B020011L13Rik B430319G15Rik B4galt5
Bak1 Bambi-ps1 Batf Batf2 BB168181 BC031781 BC051019 Bcas1os2 Bcl3 Becn2 Bloc1s4 Bmf Bpifb9b Brwd3 Btbd7 Btrc C030004G16Rik C030006K11Rik C330026N13Rik C530005A16Rik C530025M09Rik C630050I24Rik C76938 C77438 C77545
C78809 C78888 C79452 C80283 C85395 C86371 C87312 Ca13 Calcrl Camk4 Camkk2 Caml Capza2 Capzb Casp1 Casp4 Casp8 Cbx5 Ccdc50 Ccdc86 Ccl12 Ccl17 Ccl2 Ccl3 Ccl4
Ccl5 Ccl7 Ccl9 Ccnc Ccr5 Cct3 Cd14 Cd40 Cdc42ep2 Cdk2ap2 Cdkl4 Cebpb Cebpd Cemip2 Cers6 Cfap418 Cfc1 Cflar Cfp Cggbp1 Chmp1b2 Chrnb4 Chst7 Ciart Cib2
Cip2a Clec4e Cmpk2 Cmtr1 Cmtr2 Coa5 Col12a1 Col20a1 Col6a5 Cramp1 Csf3 Csf3r Cts8 Ctsc Cux1 Cwc15 Cxcl10 Cxcl11 Cybb Cyfip1 Cyp3a16 Cyp7b1 Cyria Cysltr1 Cyth4
D0Kist5 D11Ertd4e D13Ertd94e D14Ertd426e D1Ertd185e D3Ertd270e D3Ertd547e D4Ertd510e D730048M19Rik Dcaf7 Dck Dclk2 Dcp1a Dcp2 Dcun1d3 Ddo Defa15 Defb7 Dennd1a Denr Dhx38 Dhx58 Disp2 Dnai4 Dnajc21
Dock3 Dr1 Dtx2 Dusp16 Dusp7 E030011O05Rik E130112B07Rik Ebi3 Ecm2 Edar Eef1d Ehd1 Eif2ak2 Elf4 Eloa Eml6 Enox2 Epsti1 Ercc1 Ern1 Ets2 Exosc2 Ezh1 Fam236c Fam241a
Fas Fastkd2 Fbxo43 Fcgr1 Fcgr2b Fcgr3 Fcgr4 Fgf5 Fgl2 Fnbp1l Fndc3a Fosl2 Foxb2 Foxp4 Fpr1 Fpr2 Fpr3 Gabbr1 Gabra2 Gas7 Gata5os Gbgt1 Gbp2 Gcnt7 Ggta1
Gk Gla Gls Gm10461 Gm11767 Gm12689 Gm266 Gm3764 Gm5112 Gm6590 Gm6600 Gm8154 Gm9706 GM9817 Gmeb2 Gmfb Golga3 Gpr152 Gpr84 Gpr85 Gramd1a Gsap Gsdmd Gtf2f1 Gsr
H2-D4 Hamp2 Hbb-bh1 Hcar2 Hck Hcls1 Hdac9 Heatr5b Heatr6 Herc6 Hinfp Hipk2 Hlx Cpd Htr7 Hyls1 Ids Ifi203 Ifi35 Ifnar1 Ifnar2 Ifngr2 Ift88os Igf2bp2 Igkv1-117
Ikbke Ikbkg Il10 Il12b Il18 Il18bp Il1b Il1rn Il3 Inca1 Insm2 Ip6k1 Iqgap1 Irak2 Irak3 Ist1 Itga9 Itgam Itsn1 Jak2 Jhy Jrk Jund Elk1 Kcnj6
Kdm2a Kdm4a Kdm5c Kdm5d Keap1 Kif3b Klb Klhl33 Krt35 Krtap12-1 Krtap15-1 Krtap19-5 Krtap4-25 Krtap5-3 Krtap9-20 Lacc1 Lcp2 Ldlr Lexis1 Lgals3bp Lgals9 Lims1 Lipg LOC100034739 LOC100502687
LOC100502726 LOC636979 Lpcat2 Lrba Lrrc49 Lrrc56 Lrrc8c Lrrc9 Ly9 Ly96 Lyn Lyz3 Lztfl1 Mapkapk2 Marchf2 Marcksl1 Mb Mbd1 Mcoln2 Mdfic Med29 Mettl6 Mgst3 Mid1 Mier1
Miga2 Milr1 Mkln1 Mmp13 Mob1b Mocs1 Morn1 Mrpl33 Mrpl52 Mrpl54 Ms4a4c Ms4a6c Ms4a6d Msr1 Msx3 Mtdh Mthfr Mtmr14 Myadm Myd88 N4bp1 Nampt Ndufb1 Neurog1 Nfatc2
Nktr Nlrp9c Nos2 Nr3c1 Nr4a3 Nsun3 Ntn3 Oas1a Oasl2 Obox5 Ofa Ogfr Or10d5j Orai2 Oxsm P2ry2 Paf1 Panx2 Pag1 Parp11 Parp12 Parp9 Pcdhb13 Pdcd10 Pde1a
Pdss2 Peli1 Pfkfb3 Pgs1 Phactr4 Phf11d Phf23 Phf8 Pibf1 Pid1 Pigs Pigv Pik3ap1 Pik3cd Pik3r5 Pik3r6 Pilra Pirb Pisd Plaa Plagl2 Plek Pnp Pofut1 Ppp1r15b
Ppp1r16b Ppp2r2c Ppp6r2 Ppp6r3 Prdm9 Prkag2 Prkx Prlr Prokr1 Prrt4 Psd4 Psma6 Psmd10 Psmd2 Psme2 Pstpip2 Ptbp1 Ptges Ptgs2 Ptpn1 Ptprj Pvr Rab11fip1 Rab20 Rab29
Rab31 Rap2c Rassf1 Rbm12b1 Rbm7 Rest Rfpl4b Rgs9 Rhbdf2 Rigi Rassf4 Riok3 Rnaset2a Rnd1 Rnf114 Rnf228 Rph3al Rprd2 Rps16 Rps6ka3 Rsad2 Rtp4 Saa3 Safb Samhd1
Samm50 Saysd1 Scarf1 Scel Sdc2 Sdc3 Sdc4 Sec11a Secisbp2l Seh1l Selenot Serp1 Serpinb2 Serpini1 Sertad1 Sf3a1 Sgk3 Sh2d4b Sh3gl1 Shisa3 Siae Siglec1 Siglece Six3 Slamf1
Slamf7 Slamf9 Slc11a2 Slc12a9 Slc13a3 Slc15a3 Slc16a10 Slc16a3 Slc23a2 Slc26a5 Slc2a6 Slc30a6 Slc31a1 Slc31a2 Slc39a14 Slc4a8 Slfn2 Slfn5 Sln Slx4ip Smim30 Snap29 Snn Snx10 Snx18
Snx20 Snx6 Socs2 Socs3 Sod2 Sohlh1 Sos1 Sp100 Sphk2 Spi1 Spp2 Sppl2a Srgap2 Ssh3 Sstr1 St7 Stap1 Stard3 Stard5 Stat2 Stk40 Stom Sufu Susd6 Syk
Tank Tax1bp1 Tbc1d13 Tcf4 Tet2 Tfe3 Tfec Tha1 Them5 Thsd4 Tifa Tle3 Tlr12 Tlr6 Tlr8 Tm2d1 Tma16 Tmc2 Tmco5a Tmed5 Tmem167 Tmem171 Tmem229b Tmem38b Tmem86b
Tnfrsf11a Tnfrsf14 Tnfrsf1b Tnfrsf8 Tnfsf10 Tnip1 Tnip2 Lcp1 Tpd52 Traf1 Trappc9 Trgv4 Trim21 Trim25 Trip12 Ttc28 Ttc9c Tuba-rs1 Tubb4b Txndc11 Txnl1 U90926 Ube2f Ubr2 Ufm1
Uggt1 Unc45bos Unc79 Usp18 Utp23 Vasp Vma21 Vmn1r25 Vwa8 Wdr59 Wfdc17 Xaf1 Xylt2 Zbp1 Zbtb10 Zc3h12a Zfand5 Zfp106 Zfp329 Zfp407 Zfp513 Zfp526 Zfp572 Zfp773 Zfp811
Zfp85os Zfp92 Zkscan8 Znrf1 Zpbp
